WAY-118927
Homo sapiens, Probes & Drugs

Targets (5):
- MAPT (microtubule associated protein tau): biochemical pActivity 5.55
- RAB9A (RAB9A, member RAS oncogene family): biochemical pActivity 5.9
- MEN1 (menin 1): biochemical pActivity 4.55
- KMT2A (lysine methyltransferase 2A): biochemical pActivity 4.55
- NPC1 (NPC intracellular cholesterol transporter 1): biochemical pActivity 5.65
